Gene set: Non-Ischemic Dilated Cardiomyopathy
Species: Homo sapiens
Database: Harmonizome dataset DisGeNET Gene-Disease Associations
Link: https://www.disgenet.org/browser/0/1/0/C1168330
Set type: disease
Association: gene-disease associations curated from genetic association studies
Measurement: genetic association by data aggregation from genome-wide association and other genetic association studies

Genes (7):
ADIPOQ, GDF15, LMNA, PLN, SDC1, TNF, VEGFA
